# PF-06795071

Organism: Homo sapiens
Source: Probes & Drugs

Targets (4):
- KCNH2 (potassium voltage-gated channel subfamily H member 2): covalent
- MGLL (monoglyceride lipase): covalent; biochemical pActivity 8.52
- CNR1 (cannabinoid receptor 1): cellular pActivity 5.82
- FAAH (fatty acid amide hydrolase): covalent; biochemical pActivity 5.51
